# ABalapapaa

Organism: Caenorhabditis elegans
Source: WormBase anatomy annotations

embryonic cell

Genes expressed here (4):
- egl-18 (Putative transcription factor egl-18): WBPaper00004833
- nhr-2 (Nuclear hormone receptor family member nhr-2): uncertain, WBPaper00002779
- hcp-3 (Histone H3-like centromeric protein hcp-3): uncertain, WBPaper00005281
- elt-6 (Transcription factor elt-6): WBPaper00004833

Genes expressed here: WBPaper00040986 (5):
- glp-1 (glp-1/Notch intracellular domain)
- rbm-26 (C3H1-type domain-containing protein;RRM domain-containing protein)
- lin-26 (Transcription factor lin-26)
- sup-37 (C2H2-type domain-containing protein)
- gadr-1 (pseudo)

Identifier: WBbt:0006090
Parent terms: is a apoptotic cell; is a embryonic cell
